proteasome regulatory particle, lid subcomplex
Canis lupus familiaris, Gene Ontology annotations

The subcomplex of the proteasome regulatory particle that forms the peripheral lid, which is added on top of the base subcomplex.

Identifier: GO:0008541
Parent terms: is a protein-containing complex; part of proteasome regulatory particle
Aspect: cellular component
Evidence codes: IBA biological aspect of ancestor; IEA electronic annotation

Genes annotated directly (6):
- PSMD11 (proteasome 26S subunit, non-ATPase 11): part of, IBA
- PSMD13 (proteasome 26S subunit, non-ATPase 13): part of, IBA; IEA
- PSMD3 (proteasome 26S subunit, non-ATPase 3): part of, IBA; IEA
- PSMD6 (proteasome 26S subunit, non-ATPase 6): part of, IBA
- PSMD7 (proteasome 26S subunit, non-ATPase 7): part of, IBA
- PSMD8 (proteasome 26S subunit, non-ATPase 8): part of, IBA; IEA

Genes annotated directly: part of, IEA (5):
A0A8I3Q3D9, ADRM1, PSMD12, PSMD14, SEM1
